Cell type: Retinal astrocyte, Retina
Species: Homo sapiens
Database: CellMarker 2.0
Papers: A single-cell transcriptome atlas of the adult human retina. The EMBO journal 2019 (PMID 31436334)
Tissue: Retina
Condition: normal

Marker genes (1):
- GFAP (glial fibrillary acidic protein): experiment (PMID 31436334)
